cysteinyl leukotriene receptor activity
Gallus gallus, Gene Ontology annotations

Combining with a cysteinyl leukotriene to initiate a change in cell activity. Cysteinyl leukotrienes are leukotrienes that contain a peptide group based on cysteine.

Identifier: GO:0001631
Synonyms: CysLT receptor
Parent terms: is a leukotriene receptor activity
Aspect: molecular function
Evidence codes: IBA biological aspect of ancestor

Genes annotated directly (2):
- CYSLTR2 (cysteinyl leukotriene receptor 2): enables, IBA
- CYSLTR1 (cysteinyl leukotriene receptor 1): enables, IBA
